Drug targets in DrugBank (Homo sapiens), drug, status and target genes

Cromoglicic acid (approved): S100P, HSP90AA1
ASP-4058 (status not stated): S1PR1, S1PR5
BMS-986104 (status not stated): S1PR1
Ceralifimod (status not stated): S1PR1
GSK-2018682 (status not stated): S1PR1
Ozanimod (approved): S1PR1, S1PR5
Ponesimod (approved): S1PR1
Siponimod (approved): S1PR1, S1PR5
AB-22 (status not stated): S1PR2
Amiselimod (experimental): S1PR2
Etrasimod (approved): S1PR4, S1PR1, S1PR5
N-ethyl-N-[3-(propylamino)propyl]propane-1,3-diamine (experimental): SAT1
Phosphatidyl serine (nutraceutical): SCARB1, PTDSS1, DGKD, SMPD4, ATP8A1, PISD, PRKCA, DGKG, SMPD3, PTDSS2
4,4'-BIS([H]METHYLSULFONYL)-2,2',5,5'-TETRACHLOROBIPHENYL (experimental): SCGB1A1
Benzocaine (approved): SCN10A
Bupivacaine (approved): SCN10A, PTGER1
Cinchocaine (approved): SCN10A, CALM1, SCN5A
Dyclonine (approved): SCN10A, SCN5A
Hexylcaine (approved, withdrawn): SCN10A, SCN5A
Lacosamide (approved): SCN10A, DPYSL2, SCN3A, SCN9A, SCN11A
Levobupivacaine (approved): SCN10A
Mepivacaine (approved): SCN10A
Oxybuprocaine (approved): SCN10A
Proparacaine (approved): SCN10A
Rilpivirine (approved): SCN10A, NR1I2
Ropivacaine (approved): SCN10A
Tetracaine (approved): SCN10A, SCN1A, RYR1, RYR2
Eslicarbazepine (approved): SCN11A, P2RX4
Tolperisone (status not stated): SCN11A
Amylocaine (approved, withdrawn): SCN1A
Articaine (approved): SCN1A
Bioallethrin (approved, experimental): SCN1A, CACNG1, CACNA1G, CACNA1C, CACNA1A
Brivaracetam (approved): SCN1A, SV2A
Carbamazepine (approved): SCN1A, NR1I2, CHRNA4
Cenobamate (approved): SCN1A, GABRA1
Dichlorobenzyl alcohol (approved): SCN1A
Fish oil (approved, nutraceutical): SCN1A, NFKB2, PPARG, DGAT2, PPARA, SREBF1, PPARD, CACNA1C, PTGS2, FFAR4
Nitrazepam (approved): SCN1A, GABRA1
Oxcarbazepine (approved): SCN1A, SCN11A
Permethrin (approved): SCN1A, NR1I2, ESR1
